# cell migration involved in coronary angiogenesis (GO:0060981)

Organism: Mus musculus
Source: miEAA, GO Annotations indirect mature

microRNAs (4):
mmu-let-7b-5p, mmu-miR-149-5p, mmu-miR-29a-3p, mmu-miR-29b-1-5p
